# positive regulation of chorionic trophoblast cell proliferation (GO:1901384)

Organism: Homo sapiens
Source: miEAA, GO Annotations indirect mature

microRNAs (10):
hsa-miR-192-3p, hsa-miR-550b-2-5p, hsa-miR-494-3p, hsa-miR-26b-5p, hsa-miR-580-5p, hsa-miR-16-1-3p, hsa-miR-1257, hsa-miR-1227-3p, hsa-miR-8084, hsa-miR-2113
